Organism: Mus musculus
Source: Gene Ontology annotations
Aspect: biological process
Evidence codes: IGI genetic interaction

Genes annotated directly (2):
- Bmi1 (Bmi1 proto-oncogene, polycomb ring finger): acts upstream of or within, IGI with Eed PMID:17107999
- Eed (embryonic ectoderm development): acts upstream of or within, IGI with Bmi1 PMID:17107999

GO term: regulation of adaxial/abaxial pattern formation
Any process that modulates the frequency, rate or extent of adaxial/abaxial pattern formation.
Identifier: GO:2000011
Parent terms: is a regulation of multicellular organismal process
Regulates: regulates adaxial/abaxial pattern specification
